Organism: Homo sapiens
Source: Enrichr library Rummagene signatures
Set type: gene sets mined from supplementary tables of open-access papers
Resource: https://rummagene.com/

Labelled up (262):
ABCC10, ACKR3, ACLY, ACO1, ACO2, ACTG1, ACTN4, AKAP1, AKAP12, ALG1, ALG1L2, ALPL, AP2B1, APBA3, APEH, ARHGDIA, ATF2, ATG7, ATP5F1D, ATP6V0A1, ATRIP, ATXN2L, BMP4, BPIFA2, BTN2A1,
BTN2A2, BTN2A3P, BUD13, CAPN1, CARS1, CC2D1A, CCAR2, CCDC66, CHD1L, CHKA, CHMP1A, CLASP1, CLPTM1, CS, CTSA, CTSB, CXXC1, DAG1, DDHD1, DDX1, DDX10, DDX39A, DEPTOR, DHCR24, DHCR7,
DHX9, DNASE2, DOK3, DYNC1LI1, EARS2, EIF4G1, ELL, EMC1, ENTPD7, EPRS1, EXOC1, EYA3, FASN, FBXO3, FLVCR1, FOXH1, FOXO1, FUS, G3BP2, GAK, GALNT6, GAREM1, GBA2, GLB1, GNAI2,
GPRC5B, GPT2, GYPC, HACD1, HADHA, HECTD3, HIF1A, HK2, HLTF, HMBOX1, IARS1, IARS2, ICMT, IDH3A, IGHMBP2, IGSF3, IL6R, IL6ST, IP6K1, IQGAP1, KAT5, KCNK5, KCNV2, KLF4, KLHL18,
KPNA6, LARS2, LCLAT1, LCOR, LETMD1, LIG3, LRRC40, LSR, MAD1L1, MAK16, MAP4K5, MAP7, MAPKAP1, MED1, MIGA1, MLH1, MLST8, MLXIP, MPV17L2, MRPL4, MRPS2, MSH2, MSH6, MTFR1L, MYBBP1A,
MYBL2, MYH10, MYSM1, NAA16, NAA60, NAPA, NCAPD2, NCLN, NDUFB9, NDUFV1, NFATC3, NFXL1, NOB1, NOL6, NUP98, OGDH, OSGEP, OXT, P4HB, PCSK7, PDCD11, PEPD, PFAS, PHETA1, PHRF1,
PIAS4, PKM, PLCG2, PLOD1, PLPBP, PNPT1, POU5F1, POU5F1B, PPIC, PPM1G, PPP2R1A, PRIM1, PRMT3, PRPF31, PRPF4, PRRC1, PSAP, PTBP1, PTGFRN, PTPRF, PTTG1IP, PVR, PYCR1, QTMAN, RAB3D,
RAB8A, RAF1, REST, RIOK3, RMDN3, RNF40, RSBN1, SAFB2, SALL4, SBNO1, SCAP, SDC4, SEC61A1, SEMA6D, SERPINH1, SHMT1, SHMT2, SLC23A2, SLC25A16, SLC25A39, SLC25A44, SLC33A1, SLC38A12, SLC7A5, SLX9,
SMARCA4, SMARCB1, SMC2, SND1, SOAT1, SOCS3, SORBS1, SPEN, SPTLC2, SRRT, SRSF1, SRSF4, SSH2, ST3GAL1, STAT3, STX1A, TAF6L, TAGLN2, TBC1D12, TBX3, THRAP3, THUMPD1, TMEM120A, TMEM43, TNFRSF1A,
TRAP1, TRIM35, TRPC7, TSKU, TSR1, TTF2, TUBB, TUBB4A, TULP4, TWF2, TYW1, TYW1B, U2AF2, UBE2S, UBTD2, USP22, USP33, WASHC5, WDR45B, XAB2, YPEL2, YTHDF3, ZBTB43, ZCCHC7, ZFC3H1,
ZGRF1, ZNF107, ZNF208, ZNF266, ZNF557, ZNF558, ZNF561, ZNF562, ZNF638, ZNF729, ZNF91, ZNF99

Set: PMC9528977-supp Gr.276665.122 Supplemental Table S3.xls-T Pe Vs C Pe Up-Up-regulated DEG Between Control And Glucocorticoid Treated Embryos In PE
Study: PMC9528977
